# Ehlers-Danlos Syndrome

Organism: Homo sapiens
Source: DisGeNET, all sources
Class: Disease or Syndrome

Score 0.3 or more (5):
- COL1A1 (collagen type I alpha 1 chain)
- COL1A2 (collagen type I alpha 2 chain)
- COL3A1 (collagen type III alpha 1 chain)
- B3GALT6 (beta-1,3-galactosyltransferase 6)
- SLC39A13 (solute carrier family 39 member 13)

Score 0.1 to 0.3 (7):
DCN, PLOD1, COL5A1, COL5A2, TNXB, B4GALT7, CHST14

Score below 0.1, mostly text-mined (64):
ADAMTS2, FN1, FKBP14, SEMA6A, COX8A, CYP21A2, FLNA, HCRT, ADAMTS4, REM1, AEBP1, TGFBR2, DSE, COL2A1, ELN, IL6, MAOA, TGFBR1, MED18, PDSS2, ACTA2, ACTB, AR, ATP7A, BDNF,
BGN, C1R, CGA, COL4A1, COL12A1, ATF2, CYP21A1P, DMPK, EDA, FBN1, MSTN, GDNF, IGFBP1, LRP5, NPPC, NPR2, OSM, PAEP, PDE4A, PLOD2, PTGS2, SLC6A3, SNAI1, TBX1, TIMP2,
VWF, IL1R2, B3GALT4, ZEB2, FAM20B, SEMA3A, CIT, SP140, MMRN1, TAB2, ATP6V0A2, COL5A3, CPAP, LRRK2

UMLS: C0013720
